NTHL1-related attenuated familial adenomatous polyposis ORPHA:454840
Homo sapiens, Enrichr library Orphanet Augmented 2021

Set type: genes associated with a disease
Resource: http://www.orphadata.org/

Genes (101):
CD320, IFRD2, MRPS2, CCT7, TIMM13, CYC1, SNRNP25, PHB1, FARSA, MTFP1, RPUSD1, DNPH1, SLC25A10, NUDT8, TEDC2, SLC33A2, DCTPP1, AURKAIP1, YIF1A, NPM3, FDX2, POLD1, POLD2, RUVBL2, STOML2,
MRPL28, HGH1, MRPL12, HSPBP1, RITA1, PEMT, ADISSP, EXOSC5, GPS1, DYNC2I2, ECSIT, ANTKMT, LAGE3, TUFM, MRPL38, CCT3, MRPL4, ARMC6, MRM1, MCAT, LRRC45, ATAD3A, SLX9, SAC3D1, MRPS12,
STRA13, BCAT2, TMEM161A, PTGES2, EIF4EBP1, PUSL1, WDR18, NTHL1, LSM7, FLYWCH2, NUBP2, ALKBH2, HSD17B10, NDUFB7, SLC52A2, SSNA1, TARBP2, CDPF1, GADD45GIP1, RRP9, MIF, BOP1, NTMT1, LSM4, MRPS34,
ENDOG, GALK1, ISOC2, ZNHIT2, TMEM177, NOC4L, NHP2, PRMT1, TBL3, METTL26, MPG, FBXW9, MRPL11, PAFAH1B3, APRT, MRPS26, CTU2, SARS2, NAXE, POP7, ZNF593, MLST8, CLPP, GFER, CCDC51,
C19orf48P
